# phosphatidylethanolamine biosynthetic process

Organism: Homo sapiens
Source: Harmonizome dataset GO Biological Process Annotations 2023
Set type: biological process
Association: gene-biological process associations from curated gene annotations
Measurement: association by literature curation

The chemical reactions and pathways resulting in the formation of phosphatidylethanolamine, any of a class of glycerophospholipids in which a phosphatidyl group is esterified to the hydroxyl group of ethanolamine. (Gene Ontology, GO_0006646)

Genes (10):
- ALOX15 (arachidonate 15-lipoxygenase)
- CEPT1 (choline/ethanolamine phosphotransferase 1)
- CHKA (choline kinase alpha)
- CHKB (choline kinase beta)
- ETNK1 (ethanolamine kinase 1)
- ETNK2 (ethanolamine kinase 2)
- PCYT2 (phosphate cytidylyltransferase 2, ethanolamine)
- SELENOI (selenoprotein I)
- SFI1 (SFI1 centrin binding protein)
- SLC27A1 (solute carrier family 27 member 1)

Link: http://amigo.geneontology.org/amigo/term/GO_0006646
